# ELECTROCLINICAL SYNDROME

Organism: Homo sapiens
Source: Enrichr library Jensen DISEASES Curated 2025
Set type: genes associated with a disease
Resource: http://diseases.jensenlab.org/

Genes (29):
ALG13, ARX, CACNA1H, CACNB4, CDKL5, CHD2, CLCN2, CSTB, DNM1, EFHC1, EPM2A, FOXG1, GABRA1, GABRB3, GABRD, GABRG2, JRK, KCNB1, KCNQ2, KCNQ3, KCNT1, NHLRC1, PNKP, PRICKLE1, SCARB2,
SCN1A, SCN8A, STXBP1, TBC1D24
